GO term: embryonic brain development
Species: Homo sapiens
Database: Gene Ontology annotations
Description: The process occurring during the embryonic phase whose specific outcome is the progression of the brain over time, from its formation to the mature structure.
Identifier: GO:1990403
Parent terms: is a embryonic organ development
Aspect: biological process
Evidence codes: IBA biological aspect of ancestor; IEA electronic annotation; IMP mutant phenotype; ISS sequence or structural similarity

Genes annotated directly (5):
- CDC40 (cell division cycle 40): involved in, IMP PMID:33220177
- PPIL1 (peptidylprolyl isomerase like 1): involved in, IMP PMID:33220177
- RNF112 (ring finger protein 112): involved in, ISS; IEA
- RPL10 (ribosomal protein L10): involved in, IMP PMID:25316788
- TBC1D23 (TBC1 domain family member 23): involved in, ISS; IBA; IEA

Genes annotated directly: involved in, IEA (6):
BLOC1S2, CTNNB1, EN1, EN2, PRICKLE1, WNT1

Shown not to apply (1):
- MFSD2A (MFSD2 lysolipid transporter A, lysophospholipid): involved in, ISS
